Organism: Homo sapiens
Source: DSigDB
Evidence: text mining of abstracts

Genes named with it (33):
- MAPK3 (mitogen-activated protein kinase 3): PMID 24741394, 22864849, 21239532, 20206230, 21136025, 21640154
- XDH (xanthine dehydrogenase): PMID 19255860, 22633911, 23261940, 23776393, 20110684
- CYCS (cytochrome c, somatic): PMID 21347497, 24662601, 21538728, 22610911, 21391895, 21388793
- EPHB2 (EPH receptor B2): PMID 20100471, 20678535, 19195869, 21842414, 23291772, 24664641
- PGP (phosphoglycolate phosphatase): PMID 22907543, 20045930, 24335488, 22415086, 22143534, 23771524
- AURKB (aurora kinase B): PMID 23266269, 22864849, 21839169, 21136025, 22265794
- RNASEH2A (ribonuclease H2 subunit A): PMID 24319532, 22518128, 23893078, 19195869, 20539006, 24361407
- ABCA1 (ATP binding cassette subfamily A member 1): PMID 20100471, 22438852, 22986947, 22986947, 20206230, 22902811
- ROS1 (ROS proto-oncogene 1, receptor tyrosine kinase): PMID 24675471, 21683104, 22695926, 20226792, 23804450, 21391895
- POLD4 (DNA polymerase delta 4, accessory subunit): PMID 20100471, 21797775, 21239532, 20206230, 21136025, 24361407
- PRDX2 (peroxiredoxin 2): PMID 23678039, 22916248, 22916248, 20123783, 24562758
- CASP3 (caspase 3): PMID 24741394, 21132465, 22518128, 22628260, 22610911, 21391895
- HBB (hemoglobin subunit beta): PMID 19963409, 19963409, 19963409, 24486304, 23659060
- HMOX1 (heme oxygenase 1): PMID 19591088, 23266269, 24030461, 20678535, 24055470, 24662068
- DECR1 (2,4-dienoyl-CoA reductase 1): PMID 23029353, 22659508, 22508061, 21829542, 21221720, 22633911
- SLC7A1 (solute carrier family 7 member 1): PMID 20058262, 20726785, 20002190, 23107739, 24363346, 22904097
- ALB (albumin): PMID 21239532, 19513844, 23350672, 20075041, 20211157
- PDXP (pyridoxal phosphatase): PMID 21212070, 22067043, 22067043, 23029353, 23164639, 23164639
- REXO1L1P (REXO1 like 1, pseudogene): PMID 21999191, 21950696, 23017387, 22683538, 24837627, 23822143
- TXN (thioredoxin): PMID 22450240, 20211754, 19693686, 24098330, 21797775, 21797775
- LDHA (lactate dehydrogenase A): PMID 21683104, 24064445, 20510348, 21198638, 22659508, 24005016
- BCL2 (BCL2 apoptosis regulator): PMID 21683104, 24662601, 23984931, 22610911, 21391895, 20510348
- INS (insulin): PMID 22445852, 21871559, 22029532, 23957350, 24115486, 21695420
- ISYNA1 (inositol-3-phosphate synthase 1): PMID 22525859, 20415419, 23774261, 22563892, 24191056, 22644850
- RHO (rhodopsin): PMID 23257616, 23319062, 22138732, 21693609, 20847119, 20026324
- GPX1 (glutathione peroxidase 1): PMID 23325536, 20726785, 22683538, 22067043, 20709896, 21504144
- SOD1 (superoxide dismutase 1): PMID 21549097, 22033140, 20102317, 22474296, 24944771, 22029532
- PRDX1 (peroxiredoxin 1): PMID 22450240, 21212070, 20211754, 20381631, 20002190, 23563952
- GCLM (glutamate-cysteine ligase modifier subunit): PMID 20463144, 21829542, 22864849, 20123783, 21964506
- TP53 (tumor protein p53): PMID 22064994, 21132465, 24030461, 20119745, 22821369, 22174413
- ATP8A2 (ATPase phospholipid transporting 8A2): PMID 22040679, 22179018, 23319062, 23804450, 24349464, 22789922
- MPO (myeloperoxidase): PMID 20139188, 21212070, 20211754, 20381631, 24363346, 21036150
- HEBP1 (heme binding protein 1): PMID 24675471, 23922950, 22836768, 22836768, 24030461, 24030461

Compound: TERT-BUTYL HYDROPEROXIDE
